Structure: cleavage nucleus
Species: Drosophila melanogaster
Database: Alliance of Genome Resources curated wild-type expression
Description: Nucleus found in the embryo during cleavage stage, including stages 1 to 4.
Identifier: FBbt:00000055
Parent terms: is a cell component; part of cleavage stage embryo

Genes expressed here (2):
- sc (scute): (embryonic cycle 9, nuclease protection assay) PMID:8370520; (embryonic cycle 12, nuclease protection assay) PMID:8370520; 3 more
- sisA (sisterless A): (embryonic cycle 8, RNA in situ) PMID:8370520; (embryonic cycle 14, RNA in situ) PMID:8370520
